Organism: Homo sapiens
Source: CellMarker 2.0
Tissue: Blood
Condition: Head and neck squamous cell carcinoma

Marker genes (4):
- FAP (fibroblast activation protein alpha): experiment (PMID 34921143)
- LOX (lysyl oxidase): experiment (PMID 34921143)
- metalloproteinases: experiment (PMID 34921143)
- PDGFRA (platelet derived growth factor receptor alpha): experiment (PMID 34921143)

Cell type: Fibroblast, Blood, Head and neck squamous cell carcinoma
Cell Ontology: CL:0000057
Papers: Investigating immune and non-immune cell interactions in head and neck tumors by single-cell RNA sequencing. Nature communications 2021 (PMID 34921143)
